Organism: Homo sapiens
Source: Harmonizome dataset PFOCR Pathway Figure Associations 2024
Set type: pathway
Association: protein-pathway associations extracted from figures in published literature
Measurement: association by literature curation

Genes (12):
- GATA3 (GATA binding protein 3)
- IL4R (interleukin 4 receptor)
- STAT6 (signal transducer and activator of transcription 6)
- JAK2 (Janus kinase 2)
- IL6 (interleukin 6)
- SOCS5 (suppressor of cytokine signaling 5)
- STAT3 (signal transducer and activator of transcription 3)
- JAK3 (Janus kinase 3)
- JAK1 (Janus kinase 1)
- SOCS3 (suppressor of cytokine signaling 3)
- STAT4 (signal transducer and activator of transcription 4)
- TYK2 (tyrosine kinase 2)

Set: PMC11202107__F1
Suppressor of Cytokine Signaling Proteins 3 and 5 Potentially Delineate Polarization of Th cells in Chronic Rhinosinusitis (Pathway Figure Optical Character Recognition, )
Study: PMC11202107
Link: https://pfocr.wikipathways.org/figures/PMC11202107__F1.html
